GO term: cyclin A1-CDK2 complex
Species: Sus scrofa
Database: Gene Ontology annotations
Description: A protein complex consisting of cyclin A1 and cyclin-dependent kinase 2 (CDK2). Cyclins are characterized by periodicity in protein abundance throughout the cell cycle. Cyclin-dependent kinases represent a family of serine/threonine protein kinases that become active upon binding to a cyclin regulatory partner.
Identifier: GO:0097123
Parent terms: is a cyclin-dependent protein kinase holoenzyme complex
Aspect: cellular component
Evidence codes: IEA electronic annotation

Genes annotated directly (2):
- CDK2 (cyclin dependent kinase 2): part of, IEA
- CCNA1 (cyclin A1): part of, IEA
